Disease: Alpers Syndrome (disorder)
Species: Homo sapiens
Database: DisGeNET, all sources
UMLS: C0205710
Class: Disease or Syndrome

Score 0.3 or more (2):
POLG, PARS2

Score 0.1 to 0.3 (3):
RLBP1, EDAR, FANCI

Score below 0.1, mostly text-mined (23):
AHSG, ABL2, FAS, RERE, CARS1, CTSC, DGUOK, TYMP, HTT, HTC2, IGFALS, MPV17, NPTX2, PRNP, SMN1, SMN2, SNCB, SOD1, FARS2, DARS2, TWNK, NARS2, OSR1
